# ID3

Organism: Homo sapiens
Source: Enrichr library Enrichr Submissions TF-Gene Coocurrence
Set type: genes that most often occur with a transcription factor in gene lists submitted by users
Resource: http://amp.pharm.mssm.edu/Enrichr

Genes (299):
ABCA1, ACKR3, ACTA2, ACTB, ACTG1, ACTN1, ADAMTS1, ADM, AHNAK, AKAP12, ALCAM, ALDH1A1, ANXA1, ANXA2, ANXA3, ANXA5, APOE, ARID5B, ATF3, ATP1B1, AURKB, B2M, BAMBI, BASP1, BCL6,
BGN, BHLHE40, BMP4, BTG1, BTG2, C3, CA2, CAV1, CAVIN1, CCL2, CCN1, CCN2, CCND1, CCND2, CD24, CD44, CD74, CD81, CD9, CDC20, CDKN1A, CEBPB, CEBPD, CITED2, CKB,
CLIC4, CLU, CNN3, COL1A1, COL1A2, COL3A1, COL4A1, COL4A2, COL5A1, COL5A2, CRIP1, CRIP2, CRYAB, CSRP1, CSRP2, CST3, CSTB, CTDSP2, CTSB, CTSC, CXCL10, CXCL12, CXCR4, CXXC5, CYP1B1,
DCN, DDIT4, DDR2, DHRS3, DLC1, DNPEP, DPYSL2, DUSP1, DUSP4, DUSP5, DUSP6, EFEMP1, EFNA1, EFNB2, EGR1, EGR2, EMP1, EMP3, ENC1, ENO1, EPAS1, EPHA2, EPHX1, ERRFI1, ETS1,
ETS2, F2R, F3, FABP5, FASN, FHL2, FN1, FOS, FOSB, FOSL2, FSCN1, FST, FSTL1, FTH1, G0S2, GADD45A, GADD45B, GADD45G, GAPDH, GAS6, GBP2, GDF15, GJA1, GLUL, GNG11,
GPNMB, GPX3, GRN, GSN, H1-2, HBEGF, HES1, HMGB2, HMGCS1, HMOX1, HOOK1, HOOK2, HSPA5, HSPA8, HSPB1, HSPH1, HTRA1, ICAM1, ID1, ID2, ID4, IER2, IER3, IER5, IFITM1,
IFITM2, IFITM3, IGFBP2, IGFBP3, IGFBP4, IGFBP5, IGFBP6, IGFBP7, INSIG1, IRF1, IRS2, ISG15, ITM2C, JAG1, JUN, JUNB, JUND, KLF10, KLF2, KLF4, KLF6, KLF9, KRT18, LDHA, LDHB,
LGALS1, LGALS3, LGALS3BP, LITAF, LMNA, LRIG1, LY6E, MAFB, MARCKS, MARCKSL1, MFGE8, MGP, MGST1, MLF2, MRPS12, MRPS7, MT2A, MYADM, MYC, MYH9, MYL9, NCOA3, NDRG1, NEDD9, NFKBIA,
NFKBIZ, NR4A1, NR4A2, NREP, NRP1, NUPR1, ODC1, PCDHB16, PDLIM1, PHGDH, PHLDA1, PIM1, PKM, PLAU, PLAUR, PLK2, PLPP3, PMEPA1, PMP22, PPP1R15A, PRNP, PRSS23, PSAP, PSAT1, PTGS2,
PTP4A3, PXDN, RBP1, RGCC, RGS2, RHOB, RHOC, RND3, RRM2, S100A10, S100A11, S100A16, S100A4, S100A6, SAT1, SCD, SDC4, SELENOP, SERPINB8, SERPINE1, SERPINE2, SERPINF1, SERPINH1, SGK1, SH3BGRL3,
SLC2A1, SLC38A2, SLC7A5, SMAD6, SMAD7, SMIM29, SOCS2, SOCS3, SOX4, SOX9, SPARC, SPP1, STMN1, SULF2, TAGLN, TAGLN2, TGFBI, TGM2, THBS1, TIMP1, TIMP2, TIMP3, TINAGL1, TM4SF1, TMSB10,
TNC, TNFAIP3, TNFRSF12A, TOB1, TOP2A, TPM1, TRAF3, TRIB1, TSC22D1, TSC22D3, TUBA1A, TUBA1B, TUBB, TUBB2A, TUBB6, TXNIP, UBC, UBE2C, VCAN, VEGFA, VIM, ZFP36, ZFP36L1, ZFP36L2
